Compounds and their targets, Probes & Drugs
Organism: Homo sapiens

PD216848: EPHX1 (biochemical pActivity 7.0); EPHX2 (biochemical pActivity 9.1)
PD217283: EPHX1 (biochemical pActivity 7.94); EPHX2 (biochemical pActivity 8.43; cellular pActivity 7.23)
PD179411: EPHX1 (biochemical pActivity 8.04); EPHX2 (biochemical pActivity 8.0)
PD216906: EPHX1 (biochemical pActivity 8.37)
mEH-IN-1: EPHX1 (biochemical pActivity 8.84)
(Rac)-EC5026: EPHX2 (biochemical pActivity 10.22); EPHX1 (biochemical pActivity 10.22)
PD021259: EPHX2 (biochemical pActivity 4.04); KDM4E (biochemical pActivity 4.55); LDHA (cellular pActivity 2.85)
PD218063: EPHX2 (biochemical pActivity 4.11)
N-Benzylstearamide: EPHX2 (biochemical pActivity 4.34)
Rubrofusarin gentiobioside: EPHX2 (biochemical pActivity 4.43)
Aurantio-obtusin β-D-glucoside: EPHX2 (biochemical pActivity 4.48)
Isorhamnetin-3-O-glucoside: EPHX2 (biochemical pActivity 4.53); AKR1B1 (biochemical pActivity 5.08)
PD186083: EPHX2 (biochemical pActivity 4.56)
Obtusin: EPHX2 (biochemical pActivity 4.58)
CHRYSOOBTUSIN: EPHX2 (biochemical pActivity 4.58)
Obtusifolin-2-O-glucoside: EPHX2 (biochemical pActivity 4.61)
PD241501: EPHX2 (biochemical pActivity 4.68)
Toralactone 9-O-β-D-gentiobioside: EPHX2 (biochemical pActivity 4.7)
PD243212: EPHX2 (biochemical pActivity 4.75); ALOX5 (biochemical pActivity 4.18)
Myricetin 3-O-glucoside: EPHX2 (biochemical pActivity 4.76)
N-(3-Methoxybenzyl)stearamide: EPHX2 (biochemical pActivity 4.79)
PD180422: EPHX2 (biochemical pActivity 4.8)
N-Cyclohexyl-2-phenyl-acetamide: EPHX2 (biochemical pActivity 4.85)
PD179324: EPHX2 (biochemical pActivity 4.95)
PD179323: EPHX2 (biochemical pActivity 4.97)
PD179417: EPHX2 (biochemical pActivity 5.07)
PD189809: EPHX2 (biochemical pActivity 5.08)
PD183389: EPHX2 (biochemical pActivity 5.09)
PD179322: EPHX2 (biochemical pActivity 5.15)
Aloinoside B: EPHX2 (biochemical pActivity 5.2)
sEH inhibitor-7: EPHX2 (biochemical pActivity 5.21)
Methyl 4-(3-cyclohexylureido)butanoate: EPHX2 (biochemical pActivity 5.21)
PD187351: EPHX2 (biochemical pActivity 5.32)
PD180421: EPHX2 (biochemical pActivity 5.4)
PD179325: EPHX2 (biochemical pActivity 5.46)
Methyl 6-(3-cyclohexylureido)hexanoate: EPHX2 (biochemical pActivity 5.5)
PD230480: EPHX2 (biochemical pActivity 5.5)
PD178906: EPHX2 (biochemical pActivity 5.51)
PD217223: EPHX2 (biochemical pActivity 5.54)
TALINOLOL: EPHX2 (biochemical pActivity 5.55); ADRB1 (biochemical pActivity 6.62); ADRB2 (biochemical pActivity 6.05)
